# negative regulation of photomorphogenesis

Organism: Arabidopsis thaliana
Source: Gene Ontology annotations
Aspect: biological process
Evidence codes: IDA direct assay; IEA electronic annotation; IGI genetic interaction; IMP mutant phenotype

Any process that stops, reduces or prevents photomorphogenesis.

Genes annotated directly (12):
- SHW1 (short hypocotyl in white light1): acts upstream of or within, IMP PMID:18375596 | involved in, IMP PMID:19704523; IEA
- COP8 (Proteasome component (PCI) domain protein): acts upstream of or within, IMP PMID:8038603
- BBX18 (B-box zinc finger family protein): involved in, IDA PMID:18540109; IEA
- CUL4 (cullin4): acts upstream of or within, IMP PMID:16844902
- BBX28 (B-box type zinc finger family protein): acts upstream of or within, IMP PMID:30099385
- MYB30 (myb domain protein 30): acts upstream of or within, IMP PMID:32371543
- BBX19 (B-box type zinc finger family protein): involved in, IDA PMID:18540109; IEA
- SMP2 (Pre-mRNA splicing Prp18-interacting factor): involved in, IGI with PHYB PMID:35222493
- AT4G33780 (ATP phosphoribosyltransferase regulatory subunit): involved in, IEA
- PIL5 (phytochrome interacting factor 3-like 5): acts upstream of or within, IMP PMID:18539749
- SPA1 (SPA (suppressor of phyA-105) protein family): acts upstream of or within, IMP PMID:16813572
- STH (salt tolerance homologue): involved in, IDA PMID:18540109

Identifier: GO:0010100
Synonyms: down regulation of photomorphogenesis; down-regulation of photomorphogenesis; downregulation of photomorphogenesis
Parent terms: is a regulation of photomorphogenesis; is a negative regulation of post-embryonic development; is a negative regulation of response to stimulus
Regulates: negatively regulates photomorphogenesis
